deoxyribose-phosphate aldolase activity
Macaca mulatta, Gene Ontology annotations

Catalysis of the reaction: 2-deoxy-D-ribose 5-phosphate = D-glyceraldehyde 3-phosphate + acetaldehyde.

Identifier: GO:0004139
Parent terms: is a aldehyde-lyase activity
Aspect: molecular function
Evidence codes: IBA biological aspect of ancestor; IEA electronic annotation

Genes annotated directly (1):
- DERA (deoxyribose-phosphate aldolase): enables, IBA; IEA
